Organism: Homo sapiens
Source: miEAA, miRWalk GO mature

microRNAs (192):
hsa-miR-200c-3p, hsa-miR-122-5p, hsa-miR-296-3p, hsa-miR-129-5p, hsa-miR-302a-3p, hsa-miR-34b-3p, hsa-miR-143-3p, hsa-miR-191-5p, hsa-miR-378a-3p, hsa-miR-93-5p, hsa-miR-626, hsa-miR-198, hsa-miR-342-3p, hsa-miR-1285-3p, hsa-miR-193b-3p, hsa-miR-660-5p, hsa-miR-124-3p, hsa-miR-30c-5p, hsa-miR-22-3p, hsa-let-7e-5p, hsa-miR-204-5p, hsa-miR-454-3p, hsa-miR-29b-3p, hsa-miR-101-3p, hsa-miR-1301-3p,
hsa-miR-328-3p, hsa-miR-7-1-3p, hsa-miR-612, hsa-miR-196a-5p, hsa-miR-335-5p, hsa-miR-25-3p, hsa-miR-125a-5p, hsa-miR-145-5p, hsa-miR-744-5p, hsa-miR-30e-5p, hsa-miR-10a-3p, hsa-miR-218-5p, hsa-miR-605-5p, hsa-miR-425-5p, hsa-miR-1226-3p, hsa-miR-3691-5p, hsa-miR-221-3p, hsa-miR-19a-3p, hsa-miR-412-3p, hsa-miR-100-5p, hsa-miR-424-3p, hsa-miR-877-5p, hsa-miR-27a-3p, hsa-miR-615-3p, hsa-miR-15a-5p,
hsa-let-7d-5p, hsa-miR-935, hsa-miR-505-3p, hsa-miR-373-3p, hsa-miR-345-5p, hsa-miR-617, hsa-miR-29c-3p, hsa-miR-200b-3p, hsa-miR-361-5p, hsa-miR-9-5p, hsa-miR-215-5p, hsa-miR-376b-3p, hsa-miR-219a-5p, hsa-let-7f-5p, hsa-miR-1296-5p, hsa-miR-148b-3p, hsa-miR-30b-5p, hsa-miR-324-3p, hsa-miR-376c-3p, hsa-miR-652-3p, hsa-miR-192-5p, hsa-miR-339-5p, hsa-miR-590-3p, hsa-miR-185-5p, hsa-miR-149-3p,
hsa-miR-142-3p, hsa-miR-92a-3p, hsa-miR-380-5p, hsa-miR-766-3p, hsa-miR-183-5p, hsa-miR-1303, hsa-miR-186-5p, hsa-miR-671-5p, hsa-miR-32-5p, hsa-miR-20b-5p, hsa-miR-151a-3p, hsa-miR-196b-5p, hsa-let-7c-5p, hsa-miR-331-3p, hsa-miR-378a-5p, hsa-miR-29a-3p, hsa-miR-197-3p, hsa-miR-577, hsa-miR-629-5p, hsa-miR-92b-3p, hsa-miR-346, hsa-miR-324-5p, hsa-miR-16-5p, hsa-miR-384, hsa-miR-940,
hsa-miR-376a-3p, hsa-miR-302c-3p, hsa-miR-195-5p, hsa-miR-326, hsa-miR-214-3p, hsa-miR-128-3p, hsa-miR-147a, hsa-miR-146a-5p, hsa-miR-181a-5p, hsa-miR-193a-3p, hsa-miR-96-5p, hsa-miR-451a, hsa-miR-34a-5p, hsa-miR-7-5p, hsa-miR-106b-5p, hsa-miR-449a, hsa-miR-205-5p, hsa-miR-31-5p, hsa-miR-423-5p, hsa-miR-148a-3p, hsa-miR-99b-5p, hsa-miR-92b-5p, hsa-miR-3176, hsa-miR-126-3p, hsa-miR-98-5p,
hsa-let-7a-5p, hsa-miR-19b-3p, hsa-miR-760, hsa-miR-423-3p, hsa-miR-330-3p, hsa-miR-485-5p, hsa-miR-485-3p, hsa-miR-504-5p, hsa-miR-625-5p, hsa-miR-3196, hsa-miR-149-5p, hsa-miR-30a-5p, hsa-miR-30d-5p, hsa-miR-150-5p, hsa-miR-1260b, hsa-miR-769-5p, hsa-miR-1-3p, hsa-miR-424-5p, hsa-miR-99a-5p, hsa-miR-222-3p, hsa-miR-155-5p, hsa-miR-30c-2-3p, hsa-miR-320a-3p, hsa-miR-375-3p, hsa-miR-24-3p,
hsa-miR-132-3p, hsa-let-7b-5p, hsa-miR-181b-5p, hsa-miR-877-3p, hsa-miR-130b-5p, hsa-miR-135a-5p, hsa-miR-138-5p, hsa-miR-608, hsa-miR-17-5p, hsa-miR-15b-5p, hsa-miR-93-3p, hsa-miR-765, hsa-miR-340-5p, hsa-miR-1229-3p, hsa-miR-125b-5p, hsa-miR-376a-5p, hsa-miR-302b-3p, hsa-miR-130a-3p, hsa-miR-26b-5p, hsa-miR-18a-3p, hsa-miR-181c-5p, hsa-miR-130b-3p, hsa-miR-484, hsa-miR-23b-3p, hsa-miR-34c-5p,
hsa-miR-18a-5p, hsa-miR-10b-5p, hsa-miR-509-3p, hsa-miR-301a-3p, hsa-miR-505-5p, hsa-miR-181a-3p, hsa-miR-31-3p, hsa-miR-21-5p, hsa-miR-17-3p, hsa-miR-34b-5p, hsa-miR-33a-5p, hsa-miR-769-3p, hsa-miR-302d-3p, hsa-miR-107, hsa-miR-26a-5p, hsa-miR-103a-3p, hsa-miR-20a-5p

microRNA set: GO0030154 cell differentiation
